# gamma delta T cell, liver

Organism: Homo sapiens
Source: Human Reference Atlas ASCT+B tables
Organ: liver

Protein markers (7):
- CD27lo
- CD45RAlo
- CD69 (CD69 molecule)
- CXCR3 (C-X-C motif chemokine receptor 3)
- CXCR6 (C-X-C motif chemokine receptor 6)
- TRD (T cell receptor delta locus)
- TRG (T cell receptor gamma locus)

Located in: hepatic Lobule
